endothelin receptor signaling pathway
Homo sapiens, Gene Ontology annotations

A G protein-coupled receptor signaling pathway initiated by endothelin binding to its receptor on the surface of a target cell, and ending with the regulation of a downstream cellular process, e.g. transcription.

Identifier: GO:0086100
Parent terms: is a G protein-coupled receptor signaling pathway
Child terms with annotated genes: phospholipase C-activating endothelin receptor signaling pathway (1)
Aspect: biological process
Evidence codes: IBA biological aspect of ancestor; IDA direct assay; IEA electronic annotation; IMP mutant phenotype

Genes annotated directly (11):
- BCAR1 (BCAR1 scaffold protein, Cas family member): involved in, IDA PMID:19086031
- BCAR3 (BCAR3 adaptor protein, NSP family member): involved in, IMP PMID:19086031; IBA
- CDC42 (cell division cycle 42): involved in, IEA
- EDN1 (endothelin 1): involved in, IDA PMID:16820593; IMP PMID:19086031; IDA (causally upstream of positive regulation of prostaglandin biosynthetic process) PMID:9492062; IEA
- EDN2 (endothelin 2): involved in, IDA (causally upstream of positive regulation of prostaglandin biosynthetic process) PMID:9492062; IEA
- EDNRA (endothelin receptor type A): involved in, IBA; IEA
- EDNRB (endothelin receptor type B): involved in, IDA PMID:1713452; IMP PMID:19767294; IMP PMID:28236341; IBA; 1 more
- FBXW7-AS1 (FBXW7 antisense RNA 1): involved in, IDA PMID:24465725
- GNA11 (G protein subunit alpha 11): involved in, IEA
- PTK2B (protein tyrosine kinase 2 beta): involved in, IMP PMID:19086031
- SIX1 (SIX homeobox 1): involved in, IEA

Further genes annotated to more specific terms (1):
- PLCB4 (phospholipase C beta 4)
